microRNA set: ATP6V1G1
Species: Homo sapiens
Database: miEAA, NPInter mature

microRNAs (120):
hsa-miR-135b-3p hsa-miR-20b-3p hsa-miR-145-3p hsa-miR-622 hsa-miR-486-3p hsa-miR-22-3p hsa-miR-4297 hsa-miR-376a-3p hsa-miR-578 hsa-miR-492 hsa-miR-2052 hsa-miR-98-5p hsa-miR-548j-5p hsa-miR-302a-3p hsa-miR-29b-1-5p hsa-miR-143-3p hsa-miR-141-3p hsa-miR-3152-3p hsa-miR-487b-3p hsa-miR-4311 hsa-miR-411-3p hsa-miR-708-3p hsa-miR-136-3p hsa-miR-576-3p hsa-miR-548t-5p
hsa-miR-505-3p hsa-miR-106b-3p hsa-miR-577 hsa-miR-125b-2-3p hsa-miR-628-3p hsa-miR-1294 hsa-miR-885-3p hsa-miR-3143 hsa-miR-539-5p hsa-miR-889-3p hsa-miR-4277 hsa-miR-28-3p hsa-miR-384 hsa-miR-26a-2-3p hsa-miR-4324 hsa-miR-192-3p hsa-miR-155-3p hsa-miR-548c-3p hsa-miR-559 hsa-miR-1208 hsa-miR-655-3p hsa-miR-374b-3p hsa-miR-325 hsa-miR-219a-2-3p hsa-miR-135a-3p
hsa-miR-548d-3p hsa-miR-203a-3p hsa-miR-802 hsa-miR-3168 hsa-miR-299-3p hsa-miR-448 hsa-miR-335-3p hsa-miR-590-3p hsa-miR-515-3p hsa-miR-875-3p hsa-miR-1283 hsa-miR-493-3p hsa-miR-3156-5p hsa-miR-548a-5p hsa-miR-144-3p hsa-miR-605-5p hsa-miR-548h-5p hsa-miR-376c-3p hsa-miR-29b-2-5p hsa-miR-548w hsa-miR-32-3p hsa-miR-876-3p hsa-miR-20a-3p hsa-miR-1324 hsa-miR-148a-3p
hsa-miR-1200 hsa-miR-433-3p hsa-miR-93-3p hsa-miR-365a-3p hsa-miR-10a-3p hsa-miR-376b-3p hsa-miR-379-3p hsa-miR-944 hsa-miR-519e-3p hsa-miR-215-5p hsa-miR-202-3p hsa-miR-3148 hsa-miR-154-3p hsa-miR-487a-3p hsa-miR-3190-5p hsa-miR-1297 hsa-miR-194-5p hsa-miR-924 hsa-miR-548b-3p hsa-miR-2909 hsa-miR-140-3p hsa-miR-188-3p hsa-miR-7-2-3p hsa-miR-6866-3p hsa-miR-519d-3p
hsa-miR-4320 hsa-miR-452-3p hsa-miR-374a-3p hsa-miR-186-3p hsa-miR-380-3p hsa-miR-369-3p hsa-miR-106a-3p hsa-miR-26b-3p hsa-miR-410-3p hsa-miR-17-3p hsa-miR-183-3p hsa-miR-3121-3p hsa-miR-1264 hsa-miR-548i hsa-miR-3123 hsa-miR-1258 hsa-miR-200a-3p hsa-miR-526b-3p hsa-miR-2116-3p hsa-miR-4263
